pulmonary embolism
Mus musculus, Mouse Genome Informatics, Mammalian Phenotype annotations of single-gene genotypes

an embolus (an abnormal particle circulating in the blood) located in the pulmonary artery and thereby blocking blood circulation to the lung; usually the embolus is a blood clot that has developed in an extremity (for instance, a deep venous thrombosis), detached, and traveled through the circulation before becoming trapped in the pulmonary artery

Identifier: MP:0031080
Synonyms: blood clot in artery of lung; pulmonary artery embolism; pulmonary embolus
Parent terms: is a abnormal pulmonary circulation

Genes whose perturbation gives this phenotype (1):
- Npr1 (natriuretic peptide receptor 1): Npr1<tm1Mae>/Npr1<tm1Mae> PMID:9405681
